GO term: aorta smooth muscle tissue morphogenesis
Species: Sus scrofa
Database: Gene Ontology annotations
Description: The process in which the structure of the smooth muscle tissue surrounding the aorta is generated and organized. An aorta is an artery that carries blood from the heart to other parts of the body.
Identifier: GO:0060414
Parent terms: is a muscle tissue morphogenesis; part of aorta morphogenesis; part of smooth muscle tissue development
Aspect: biological process
Evidence codes: IEA electronic annotation

Genes annotated directly (3):
- PROX1 (prospero homeobox 1): involved in, IEA
- EFEMP2 (EGF containing fibulin extracellular matrix protein 2): involved in, IEA
- MYLK (myosin light chain kinase): involved in, IEA
